# cellular hypotonic response (GO:0071476)

Organism: Mus musculus
Source: miEAA, GO Annotations indirect mature

microRNAs (15):
mmu-miR-223-3p, mmu-miR-24-3p, mmu-miR-26a-5p, mmu-miR-324-3p, mmu-miR-329-3p, mmu-miR-340-5p, mmu-miR-362-3p, mmu-miR-3960, mmu-miR-466f-3p, mmu-miR-466i-3p, mmu-miR-466m-3p, mmu-miR-466o-3p, mmu-miR-466q, mmu-miR-5113, mmu-miR-7b-5p
